# Arterial Diseases, Common Carotid

Organism: Homo sapiens
Source: Harmonizome dataset DisGeNET Gene-Disease Associations
Set type: disease
Association: gene-disease associations curated from genetic association studies
Measurement: genetic association by data aggregation from genome-wide association and other genetic association studies

Genes (11):
- AGT (angiotensinogen)
- APOE (apolipoprotein E)
- CCL2 (C-C motif chemokine ligand 2)
- CD163 (CD163 molecule)
- FASLG (Fas ligand)
- GSTP1 (glutathione S-transferase pi 1)
- HMOX1 (heme oxygenase 1)
- MRAS (muscle RAS oncogene homolog)
- PLAU (plasminogen activator, urokinase)
- PODXL (podocalyxin like)
- TP53 (tumor protein p53)

Link: https://www.disgenet.org/browser/0/1/0/C0750987
